Organism: Xenopus tropicalis
Source: Alliance of Genome Resources disease annotations
Evidence codes: IEA electronic annotation

Associated genes (1):
- unc119 (unc-119 lipid binding chaperone): implicated via orthology, IEA based on UNC119 (Hsa)

Disease: immunodeficiency 13
A T cell deficiency characterized by decreased CD4 T-lymphocyte counts that has material basis in heterozygous mutation in the UNC119 gene on chromosome 17q11.2.
Identifier: DOID:0111987
Synonyms: IMD13
Parent terms: is a autosomal dominant disease; is a T cell deficiency
